# activation of MAPK activity (GO:0000187)

Organism: Drosophila melanogaster
Source: FlyEnrichr library GO Biological Process 2018
Set type: genes annotated to a Gene Ontology biological process

Genes (13):
- ato (atonal)
- bnl (branchless)
- btl (breathless)
- Dsor1 (Downstream of raf1)
- hep (hemipterous)
- lic (licorne)
- mbt (mushroom bodies tiny)
- Mkk4 (MAP kinase kinase 4)
- Rab3-GEF (Rab3 GDP-GTP exchange factor)
- slpr (slipper)
- step (steppke)
- syd (sunday driver)
- Takl1 (Tak1-like 1)
